ZNF414 (zinc finger protein 414)
Homo sapiens, ChEA3 tissue library, osteoblast

Content: genes co-expressed with the factor in samples of this tissue

Co-expressed genes (300):
ZNF628, C1orf35, ATP5F1D, TRIR, UBE2J2, UQCRFS1P1, PEX14, SELENOO, H1-10, UBALD1, INO80E, FAAP20, TRABD, HSF1, NECAB3, ZNF580, RPL28, PPP1R35, PTOV1, HMG20B, NAT14, ETNK2, EIF3G, CCDC85B, CDC34,
RPS9, RTL8A, NCBP2AS2, SLC39A3, SHARPIN, SLC2A4RG, RPL13, SUGP1, SIPA1, RNF166, CTU1, MRPS34, TLE5, IRF3, AGPAT2, PIN1, YDJC, RNF126, CLPP, RPS15, PRKD2, MAP4K2, BORCS8-MEF2B, TAF10, TRAPPC1,
ZNF787, ZNF358, MRPL4, SDR39U1, U2AF1, RBM42, UCKL1, GPN2, INAFM1, DOHH, GSTP1, FIZ1, OTUB1, FLOT1, CPTP, MED16, NPW, RPUSD3, RPL18A, RING1, EIF3FP3, SPSB3, ABHD17A, SART1, PRPF31,
RPLP2, DYNLRB1, RPIA, POLR2L, CCND3, SPATC1L, MAP3K11, MVB12A, RPL8, TMEM216, GPSM3, NECTIN2, TSEN54, NOP53, NDUFV1, C1orf159, NOL12, RPS6KB2, NUBP2, RPL18, NHERF2, STUB1, PPP5C, IRF7, PRELID1,
GALK1, EIF4BP7, WASHC1, VPS28, NDUFS7, PHYHD1, MRPL10, EEF1D, TARBP2, UBE2SP2, PROB1, PPP2R3B, MRPS26, MAEA, NT5C, ZFYVE19, AUP1, SLC25A28, FAHD2B, INTS11, GNB2, SAP30BP, CTD-2576F9.1, UBTD1, BCL2L12,
MPG, RPL27A, CTB-50L17.10, RPS16, ATP6V0C, GFER, SLC25A1, FBXL15, SF3A2, RPL36, ZNF581, DHPS, PTMS, CLMB, OAZ2, JAGN1, TMEM11, GPS1, PAF1, RAB34, E2F4, TMUB1, MRPL41, OXA1L, TRAF2,
UBE2SP1, TOR2A, CYBA, ARID5A, TRMT1, RBM38, RPS28, KRTCAP2, WDR18, MRPL2, GNB1L, NELFA, NFKBIE, ATP5MF, RANBP3, RPLP1, CUTA, MZT2B, JOSD2, ZNF768, CUEDC2, RFXANK, COPE, EMC8, APOBEC3F,
COPS6, TRIM14, RELB, KRT10, H2AX, MUTYH, ATP5MC2, CARD19, NME3, MAP1LC3A, MRPL43, SELENOM, RPS8, TUFM, C1orf122, ASPSCR1, ZDHHC12, EPN1, PDF, MRPL38, PABPN1, WDR83, DNAJC4, NSUN5, NDUFAF3,
TMEM222, NAA80, SSNA1, EVA1B, SH3BP1, AURKAIP1, PHF19, MIF, CITED4, TUSC2, ZNF444, ABT1, MACROD1, CHMP4B, PGP, IFIT2, SHFL, CMPK2, CHCHD10, RAB11B, UBALD2, REXO4, UBXN11, POLR2E, TMEM53,
EMC6, TIMM17B, MDK, BABAM1, ISYNA1, PRDX2, TREX1, CCDC12, SHISA5, HSPBP1, GPX1, PLSCR1, RAD9A, NME2, RPUSD1, PGLS, NDUFB10, EEF1A1P6, KXD1, PLCXD1, WNK4, ARPC5L, RPSA, PHKG2, TMEM219,
RPL27, ETV4, COQ4, CCDC124, HDAC1, UBXN1, FSD1, DNM1, PEX39, RPL21, SUPT4H1, BAX, GIPC1, PPP4C, INO80B, PSMC5, H1-0, MRPL12, AAMP, UBE2I, RPS11, ALYREF, ARAP3, ZNF579, TRMT112,
TCEA2, TRAF4, ABHD8, MZT2A, ZNHIT2, ETFB, MAP2K7, RPL7A, DCAF15, TMEM238, TIMM13, MRPS2, MEN1, PMF1-BGLAP, MED19, AIP, POLR2J4, XAB2, ENDOG, ZNF784, RRP7BP, C8orf82, RGS19, SHF, LY6E
